GO term: fumarate transmembrane transporter activity
Species: Sus scrofa
Database: Gene Ontology annotations
Description: Enables the transfer of fumarate from one side of a membrane to the other. Fumarate is a key intermediate in metabolism and is formed in the TCA cycle from succinate and converted into malate.
Identifier: GO:0015138
Parent terms: is a C4-dicarboxylate transmembrane transporter activity
Aspect: molecular function
Evidence codes: IBA biological aspect of ancestor; IEA electronic annotation

Genes annotated directly (1):
- SLC13A2 (solute carrier family 13 member 2): enables, IBA; IEA
